Organism: Homo sapiens
Source: miEAA, GO Annotations indirect mature

microRNAs (41):
hsa-miR-181a-5p, hsa-miR-4443, hsa-miR-181c-5p, hsa-miR-6851-5p, hsa-miR-26b-5p, hsa-miR-6510-5p, hsa-miR-181d-5p, hsa-miR-1288-5p, hsa-miR-489-3p, hsa-miR-92a-3p, hsa-miR-5690, hsa-miR-5707, hsa-miR-3682-3p, hsa-miR-3157-5p, hsa-miR-383-5p, hsa-miR-4303, hsa-miR-1287-3p, hsa-miR-1343-5p, hsa-miR-4691-3p, hsa-miR-6165, hsa-miR-4262, hsa-miR-148b-3p, hsa-miR-3689d, hsa-miR-6722-3p, hsa-miR-4690-5p,
hsa-miR-607, hsa-miR-1909-3p, hsa-miR-6732-3p, hsa-miR-6761-5p, hsa-miR-939-5p, hsa-miR-6090, hsa-miR-181b-5p, hsa-miR-335-5p, hsa-miR-548e-5p, hsa-miR-3671, hsa-miR-4802-5p, hsa-miR-4502, hsa-miR-1282, hsa-miR-4329, hsa-miR-182-3p, hsa-miR-4251

microRNA set: manchette (GO:0002177)
